Organism: Drosophila melanogaster
Source: FlyEnrichr library GO Biological Process 2018
Set type: genes annotated to a Gene Ontology biological process

Genes (39):
cos, PPP4R2r, mts, Pka-C1, Sulf1, wdb, Gprk2, CkIIalpha, Uba3, botv, Su(fu), slmb, smo, Gug, sgg, Pp4-19C, Ubr3, Hipk, UbcE2M, hyd, tctn, hyx, swm, dlp, boi,
ihog, mRNA-cap, ttv, shf, gro, tow, ptc, HDAC1, sbb, CkIalpha, rdx, Usp8, Nedd8, apolpp

Gene list: regulation of smoothened signaling pathway (GO:0008589)
